RNF24 (Homo sapiens): relations recorded in curated interaction databases

RNF24 interacts with ABHD5 (IntAct/BioGRID) [PMID 32296183]; ARMC1 (IntAct/BioGRID) [PMID 32296183]; BNIP3 (IntAct/BioGRID) [PMID 32296183]; CNIH1 (IntAct/BioGRID) [PMID 32296183]; GOLT1A (IntAct/BioGRID) [PMID 32296183]; LHFPL3 (IntAct/BioGRID) [PMID 32296183]; MFSD14B (IntAct/BioGRID) [PMID 32296183]; NKG7 (IntAct/BioGRID) [PMID 32296183]; NRSN1 (IntAct/BioGRID) [PMID 32296183]; NT5E (IntAct/BioGRID) [PMID 32296183]; PLP1 (IntAct/BioGRID) [PMID 32296183]; SLC10A6 (IntAct/BioGRID) [PMID 32296183]; TIMMDC1 (IntAct/BioGRID) [PMID 32296183]; TMX2 (IntAct/BioGRID) [PMID 32296183]; TRPC6 (BioGRID) [PMID 17850865]; UQCRH (IntAct/BioGRID) [PMID 25416956]; VAMP1 (IntAct/BioGRID) [PMID 32296183].